Organism: Drosophila melanogaster
Source: Alliance of Genome Resources curated wild-type expression

Genes expressed here (14):
- insc (inscuteable): (second instar larval stage, in situ reporter) PMID:27455861; (pharate adult stage P9, in situ reporter) PMID:27455861; 2 more
- tll (tailless): (embryonic stage, immunohistochemistry) PMID:19084514; (larval stage, immunohistochemistry) PMID:19084514
- Imp (IGF-II mRNA-binding protein): (wandering third instar larval stage, immunohistochemistry) PMID:28851709
- dac (dachshund): (dorsal closure stage, immunohistochemistry) PMID:10903173; (embryonic stage 13, immunohistochemistry) PMID:10903173; 8 more
- ey (eyeless): (embryonic stage 13, RNA in situ) PMID:10903173; (embryonic stage 17(ii), RNA in situ) PMID:10903173; 17 more
- hbn (homeobrain): (embryonic stage 16, immunohistochemistry) PMID:31271353
- dpn (deadpan): (second instar larval stage, immunohistochemistry) PMID:27455861; (pharate adult stage P9, immunohistochemistry) PMID:27455861; 3 more
- Doc2 (Dorsocross2): (embryonic stage 16, immunohistochemistry) PMID:31271353
- Pka-C1 (Protein kinase, cAMP-dependent, catalytic subunit 1): (embryonic stage 16, immunohistochemistry) PMID:10903173
- 14-3-3zeta (14-3-3zeta): (embryonic stage 16, immunohistochemistry) PMID:10903173
- nab (nab): (late third instar larval stage, in situ reporter) PMID:27455861
- apt (apontic): (prepupal stage P1, immunohistochemistry) PMID:23160410; (third instar larval stage, immunohistochemistry) PMID:23160410; 22 more
- odd (odd skipped): (embryonic stage 15, in situ reporter) PMID:23749685
- Rx (Retinal Homeobox): (early third instar larval stage, immunohistochemistry) PMID:27455861; (late third instar larval stage, immunohistochemistry) PMID:27455861; 5 more

Structure: neuroblast MBp
Neuroblast that is the precursor to the Kenyon cells (Kunz et al., 2012). There are four of these per hemisphere and they each arise from a distinct neuroectodermal progenitor and produce morphologically distinct primary lineages (Kunz et al., 2012). They continue to divide from the embryonic to the late pupal stage (Lee et al., 1999; Kunz et al., 2012). All four produce largely identical lineages postembryonically (Ito et al., 2013; Yu et al., 2013), sequentially producing gamma, alpha'/beta' and alpha/beta Kenyon cells (Lee et al., 1999; Kunz et al., 2012). In the adult, each lineage remains distinct within the calyx and pedunculus, but the axons reorganize and intermingle within the lobes (Li et al., 2020).
Identifier: FBbt:00007113
Synonyms: MB-Nb; MBNB; MBp1-4; mushroom body neuroblast; neuroblast MB; neuroblast MBp
Parent terms: is a protocerebral neuroblast
Child terms with annotated genes: Pcd2 neuroblast (1); Pcd4 neuroblast (1); Pcd9 neuroblast (1); Pcv9 neuroblast (2)
